GO term: positive regulation of microtubule nucleation
Species: Gallus gallus
Database: Gene Ontology annotations
Description: Any process that increases the rate, frequency or extent of microtubule nucleation. Microtubule nucleation is the 'de novo' formation of a microtubule, in which tubulin heterodimers form metastable oligomeric aggregates, some of which go on to support formation of a complete microtubule. Microtubule nucleation usually occurs from a specific site within a cell.
Identifier: GO:0090063
Parent terms: is a regulation of microtubule nucleation; is a positive regulation of microtubule polymerization
Regulates: positively regulates microtubule nucleation
Aspect: biological process
Evidence codes: IEA electronic annotation

Genes annotated directly (2):
- PAK1 (p21 (RAC1) activated kinase 1): involved in, IEA
- GIT1 (G protein-coupled receptor kinase interacting ArfGAP 1): involved in, IEA
